Relations of Homo sapiens INO80 in curated interaction databases, through Pathway Commons

INO80 interacts with ACTB (BioGRID) [PMID 20197409, 33961781]; ACTL6A (IntAct/BioGRID) [PMID 18026119, 21303910]; ACTL6B (BioGRID) [PMID 33961781]; ACTN4 (BioGRID) [PMID 20197409]; ACTR5 (IntAct/DIP/BioGRID) [PMID 17721549, 19014934, 20197409, 20855601, 21303910, 26344197 and 4 more]; ACTR8 (IntAct/BioGRID) [PMID 16230350, 17721549, 21303910, 22939629, 24981860, 29759113 and 2 more]; APBB1 (IntAct) [PMID 24284412]; APEX1 (BioGRID) [PMID 28986522]; BAP1 (BioGRID) [PMID 25283999, 31657441]; BCL7A (IntAct/BioGRID) [PMID 28514442, 33961781]; BCL7C (IntAct/BioGRID) [PMID 28514442, 33961781]; BRD2 (BioGRID) [PMID 31753913]; BRD3 (BioGRID) [PMID 30554943, 31753913]; BRD4 (BioGRID) [PMID 30554943, 32416067]; CA10 (IntAct/BioGRID) [PMID 26186194, 28514442, 33961781]; CKAP4 (IntAct/BioGRID) [PMID 30021884]; DDB1 (IntAct/DIP/BioGRID) [PMID 20855601]; DDX24 (BioGRID) [PMID 22939629]; DOT1L (BioGRID) [PMID 35850772]; ELF1 (IntAct/BioGRID) [PMID 35140242]; ELF2 (IntAct/BioGRID) [PMID 35140242]; ELF4 (IntAct/BioGRID) [PMID 35140242]; ESR1 (IntAct/BioGRID) [PMID 31527615]; ESR2 (BioGRID) [PMID 29509190]; FANCM (BioGRID) [PMID 30606611].
INO80 interacts with FGFBP1 (BioGRID) [PMID 33961781]; FMO2 (BioGRID) [PMID 22242598]; GTF2I (BioGRID) [PMID 24981860]; H2AC20 (BioGRID) [PMID 25283999]; H2AC4 (IntAct/BioGRID) [PMID 27248496, 29643506]; H2AC8 (IntAct/BioGRID) [PMID 27248496, 29643506]; H2AX (IntAct) [PMID 19014934]; H2BC11 (IntAct) [PMID 29643506]; H3-3A (BioGRID) [PMID 36089195]; H3-3B (BioGRID) [PMID 36089195]; H3C1 (IntAct) [PMID 29643506]; H3C10 (IntAct) [PMID 29643506]; H3C11 (IntAct) [PMID 29643506]; H3C12 (IntAct) [PMID 29643506]; H3C2 (IntAct) [PMID 29643506]; H3C3 (IntAct) [PMID 29643506]; H3C4 (IntAct) [PMID 29643506]; H3C6 (IntAct) [PMID 29643506]; H3C7 (IntAct) [PMID 29643506]; H3C8 (IntAct) [PMID 29643506]; H4C1 (IntAct/BioGRID) [PMID 19014934, 27248496, 29643506, 30804502]; H4C11 (IntAct/BioGRID) [PMID 19014934, 27248496, 29643506, 30804502]; H4C12 (IntAct/BioGRID) [PMID 19014934, 27248496, 29643506, 30804502]; H4C13 (IntAct/BioGRID) [PMID 19014934, 27248496, 29643506, 30804502]; H4C14 (IntAct/BioGRID) [PMID 19014934, 27248496, 29643506, 30804502].
INO80 interacts with H4C15 (IntAct/BioGRID) [PMID 19014934, 27248496, 29643506, 30804502]; H4C16 (IntAct/BioGRID) [PMID 19014934, 27248496, 29643506, 30804502]; H4C2 (IntAct/BioGRID) [PMID 19014934, 27248496, 29643506, 30804502]; H4C3 (IntAct/BioGRID) [PMID 19014934, 27248496, 29643506, 30804502]; H4C4 (IntAct/BioGRID) [PMID 19014934, 27248496, 29643506, 30804502]; H4C5 (IntAct/BioGRID) [PMID 19014934, 27248496, 29643506, 30804502]; H4C6 (IntAct/BioGRID) [PMID 19014934, 27248496, 29643506, 30804502]; H4C8 (IntAct/BioGRID) [PMID 19014934, 27248496, 29643506, 30804502]; H4C9 (IntAct/BioGRID) [PMID 19014934, 27248496, 29643506, 30804502]; HSPA1A (BioGRID) [PMID 33658435]; HSPA1B (BioGRID) [PMID 33658435]; HSPA4 (BioGRID) [PMID 33658435]; HSPA7 (BioGRID) [PMID 33658435]; HSPA8 (BioGRID) [PMID 33658435]; INO80B (IntAct/BioGRID) [PMID 16230350, 17721549, 21303910, 28561026, 29643506, 33961781]; INO80C (BioGRID) [PMID 17721549, 21303910, 22939629, 33961781]; INO80D (IntAct/BioGRID) [PMID 16230350, 17721549, 21303910, 24981860, 33961781]; INO80E (IntAct/BioGRID) [PMID 16230350, 17721549, 18922472, 21303910, 24981860, 26344197 and 1 more]; KIF14 (BioGRID) [PMID 31586073]; KLF6 (IntAct/BioGRID) [PMID 35140242]; KLF8 (IntAct/BioGRID) [PMID 35140242]; KLF9 (IntAct/BioGRID) [PMID 35140242]; LHX3 (IntAct/BioGRID) [PMID 35140242]; LRTM2 (BioGRID) [PMID 33961781]; MBD3 (BioGRID) [PMID 22939629].
INO80 interacts with MCRS1 (IntAct/BioGRID) [PMID 16230350, 17721549, 21303910, 24981860, 33961781]; MEN1 (BioGRID) [PMID 35850772]; MLH1 (IntAct/BioGRID) [PMID 26496610]; NFRKB (BioGRID) [PMID 17721549, 21303910, 22939629, 24981860, 25194926, 26344197 and 2 more]; NUP43 (BioGRID) [PMID 37689310]; PARP1 (IntAct) [PMID 24145797]; PLEKHA4 (BioGRID) [PMID 31091453]; PLEKHF2 (IntAct/BioGRID) [PMID 32296183]; POLR1A (BioGRID) [PMID 22939629]; POU5F1 (BioGRID) [PMID 26687479]; PRKN (BioGRID) [PMID 35256949]; PRMT5 (BioGRID) [PMID 33658435]; RACK1 (BioGRID) [PMID 35271311]; RAD51 (BioGRID) [PMID 29759113]; RBP1 (BioGRID) [PMID 24981860]; RPL4 (BioGRID) [PMID 33961781]; RUVBL1 (IntAct/BioGRID) [PMID 16230350, 17721549, 21303910, 22939629, 28514442, 29643506 and 2 more]; RUVBL2 (IntAct/BioGRID) [PMID 16230350, 17721549, 18026119, 21303910, 28514442, 28561026 and 3 more]; SMARCA5 (BioGRID) [PMID 26344197]; STAU1 (BioGRID) [PMID 36232890]; STUB1 (BioGRID) [PMID 33658435]; TFPT (BioGRID) [PMID 17721549, 21303910, 24981860, 33961781]; TOP3B (BioGRID) [PMID 35748872]; TUBA1A (BioGRID) [PMID 22133677]; TUBA1B (BioGRID) [PMID 20237820].
INO80 interacts with UCHL5 (IntAct/BioGRID) [PMID 18922472, 21303910, 24981860, 26186194, 28514442, 28598414 and 1 more]; VIRMA (BioGRID) [PMID 29507755]; WDR5 (IntAct/BioGRID) [PMID 23508102, 26496610, 32076268]; YY1 (IntAct/BioGRID) [PMID 17721549, 18026119, 21303910, 24981860, 27705803, 33961781 and 2 more]; ZRANB1 (BioGRID) [PMID 35944360]; ZUP1 (BioGRID) [PMID 29576527].
INO80 is in a complex with ACTL6A (IntAct/CORUM) [PMID 14681455, 16230350, 20971067, 21303910, 23979016, 24792115 and 5 more]; ACTR5 (IntAct/CORUM) [PMID 14681455, 16230350, 20971067, 21303910, 23979016, 24792115 and 5 more]; ACTR8 (IntAct/CORUM) [PMID 14681455, 16230350, 20971067, 21303910, 23979016, 24792115 and 5 more]; INO80B (IntAct/CORUM) [PMID 14681455, 16230350, 20971067, 21303910, 23979016, 24792115 and 5 more]; INO80C (IntAct/CORUM) [PMID 14681455, 16230350, 20971067, 21303910, 23979016, 24792115 and 5 more]; INO80D (IntAct/CORUM) [PMID 14681455, 16230350, 20971067, 21303910, 23979016, 24792115 and 5 more]; INO80E (IntAct/CORUM) [PMID 14681455, 16230350, 20971067, 21303910, 23979016, 24792115 and 5 more]; MCRS1 (IntAct/CORUM) [PMID 14681455, 16230350, 20971067, 21303910, 23979016, 24792115 and 5 more]; NFRKB (IntAct/CORUM) [PMID 14681455, 16230350, 20971067, 21303910, 23979016, 24792115 and 5 more]; RUVBL1 (IntAct/CORUM) [PMID 14681455, 16230350, 20971067, 21303910, 23979016, 24792115 and 5 more]; RUVBL2 (IntAct/CORUM) [PMID 14681455, 16230350, 20971067, 21303910, 23979016, 24792115 and 5 more]; TCF3 (CORUM) [PMID 16230350]; TFPT (IntAct) [PMID 14681455, 20971067, 21303910, 23979016, 24792115, 25016522 and 4 more]; UCHL5 (IntAct) [PMID 14681455, 20971067, 21303910, 23979016, 24792115, 25016522 and 4 more]; YY1 (IntAct) [PMID 14681455, 20971067, 21303910, 23979016, 24792115, 25016522 and 4 more].